Organism: Homo sapiens
Source: MSigDB 2026.2.Hs, GO biological process

Members (15):
CCNT2 DHX9 GTF2B HEXIM1 IFITM3 LARP7 MDFIC MON1B RSF1 SP100 TARBP2 UBP1 USF1 USF2 ZFP36

Gene list: GOBP_VIRAL_TRANSCRIPTION
viral transcription
Exact source: GO:0019083
